PRUNE
Homo sapiens, miEAA, NPInter mature

microRNAs (22):
- hsa-miR-1206
- hsa-miR-1208
- hsa-miR-149-3p
- hsa-miR-182-3p
- hsa-miR-193b-3p
- hsa-miR-25-3p
- hsa-miR-3064-3p
- hsa-miR-3171
- hsa-miR-363-5p
- hsa-miR-367-3p
- hsa-miR-4276
- hsa-miR-4286
- hsa-miR-452-3p
- hsa-miR-532-3p
- hsa-miR-548g-3p
- hsa-miR-573
- hsa-miR-6504-3p
- hsa-miR-654-3p
- hsa-miR-758-3p
- hsa-miR-891b
- hsa-miR-92a-1-5p
- hsa-miR-92b-3p
